# PMC6365902 F2

Organism: Homo sapiens
Source: Enrichr library PFOCR Pathways 2023
Set type: genes read from a pathway figure of a published paper
Resource: https://pfocr.wikipathways.org/

Genes (16):
DAO, FLNA, FAS, CD14, TNF, GCK, MPI, SELL, JUN, ECSIT, SRF, NLK, DAXX, MAX, LEP, TAB2

Study: PMC6365902
